GO term: generation of catalytic spliceosome for first transesterification step
Species: Homo sapiens
Database: Gene Ontology annotations
Description: Formation of a catalytic spliceosome complex ready to perform the first splicing reaction. This occurs by an ATP-dependent conformational change of the pre-catalytic spliceosome.
Identifier: GO:0000349
Synonyms: formation of catalytic spliceosome for first transesterification step
Parent terms: is a protein-RNA complex assembly; part of spliceosomal conformational changes to generate catalytic conformation
Aspect: biological process
Evidence codes: IBA biological aspect of ancestor; IEA electronic annotation

Genes annotated directly (2):
- YJU2 (YJU2 splicing factor homolog): involved in, IEA
- XAB2 (XPA binding protein 2): involved in, IBA
